protein N-acetylglucosaminyltransferase activity (GO:0016262)
Rattus norvegicus, miEAA, GO Annotations indirect mature

microRNAs (1):
- rno-miR-290
